Life stage: nematode adult
Species: Caenorhabditis remanei
Database: WormBase development annotations
Description: The nematode life-stage that begins when the organism is fully-developed and has reached maturity.
Identifier: WBls:0000104
Synonyms: adult nematode; L5
Parent terms: is a occurrent; is a Nematode life stage

Genes expressed at this stage (1):
- Cre-fog-3: WBPaper00004832
